Organism: Homo sapiens
Source: ChEA3 tissue library, muscle
Content: genes co-expressed with the factor in samples of this tissue

Co-expressed genes (300):
RNASE9, THAP12P5, ZNF965P, RP11-618I10.2, TAAR2, CFHR4, RP11-626K17.5, MTCYBP15, CYLC1, SPATA16, SLC17A3, RP6-22P16.1, ACTR3BP2, HTR2C, CTC-499B15.1, RP11-1E11.2, MUC7, RP11-545J16.1, GK2, USP8P1, TENT5D, RP11-59E19.3, CLEC6A, FCRL4, FRG2DP,
AC092646.1, SLC9B1P4, TMPRSS3, TTLL9, ZNF804B, MTND5P27, SERPINI2, AE000660.4, MAGEB16, MARK2P11, UGT2B29P, RP11-64C12.3, OR5V1, ZNF733P, LARP1BP1, OR6C70, MTND4P27, GXYLT1P3, AC152010.1, LDHBP3, RBPJP5, ZNF101P1, SLCO1B1, OR4L1, OR9K2,
SLITRK2, OTP, FSHB, VN1R92P, PSMC1P13, ZNF355P, GABRR3, GALNTL5, RP4-551E13.2, RP11-234B24.5, CTAGE16P, OR5M2P, TSEN2P1, OR2W1, COL6A5, CYP7A1, RP11-448K10.1, CHIAP2, LALBA, OR5AM1P, SLC25A3P1, G6PC2, ST18, SPATA31D5P, NXF4,
RP1-274L7.4, MTCYBP20, OR5M7P, SLC39A12, FBXO47, RP11-536C10.10, KRTAP24-1, RP4-791C19.1, PABPC1P12, SALL1P1, BRS3, ANKRD31, DYNAP, TMEM207, AMER2, TRPC5, OR2H1, C18orf63, ADAM2, AC005609.2, PNPLA1, OR8J3, SCML4, OR4C15, SPATA31A5,
RP11-93O17.1, GNL2P1, OR4A5, RSU1P2, ENTHD1, RP11-341D18.2, OFCC1, ARHGAP42P1, RP13-395E19.4, ELAVL4, RP11-747I9.1, RP11-521C20.1, RP11-191H23.1, ARHGAP42P3, ADAM18, HCFC2P1, DACH2, USH2A, DCAF4L2, AC000374.1, C1orf87, OR5D2P, TMPRSS11A, MTCYBP12, PIWIL1,
ARMC3, SVOPL, CDH7, HHLA1, RP11-1134I14.2, SSX3, SLC15A5, OR5H15, OR10T2, ADIPOR1P1, OR4F17, RFX4, AC105342.1, RP11-557C9.1, MC2R, LUZP4, ADGRG4, RP11-535I24.2, EXD1, USP17L22, GOLGA8F, BNIP3P41, TOPAZ1, LRTM3, DLGAP2,
CFHR5, TERB2, MAGEB6B, UMODL1, TCP11X2, GABRG1, MARK2P10, HSFY1P1, GRM4, TRPC7, TAF1L, RP11-51C14.1, NLRP5, AC125634.1, RP11-8L8.1, GABRG2, AGGF1P5, CTD-3233P19.8, AC008132.13, CSMD3, SRRM4, VN2R3P, AC068044.1, RP11-101E19.7, ANAPC1P1,
PPIAL4G, PGM5P2, GABRA1, GNGT1, ADH4, ZNF571, HORMAD2, TMPRSS15, TMPRSS11F, GOLGA8CP, OR6C66P, SKINT1L, AOX3P, NPAP1P3, TERF1P2, NLRP9, CTD-2311M21.2, RPF2P2, GOLGA2P1, HSPA8P17, ZNF72BP, NME7, NPB, ADAM7, MTND1P10,
DMRT1, OR2AP1, DCDC1, MARK2P15, GRM5, RP11-313I2.13, PLA2G4D, MORC1, GRID2, CYP4A22, XKR7, DUX4L13, HRG, WDR87, RGS13, SLC30A8, MAB21L3, CLLU1, DSG4, CNGB3, OR2L5, SPINK9, RP5-828K20.1, AC008565.1, TMEM239,
AC073065.3, ABCC13, DNAH7, CFAP65, CYP2C44, AL672296.1, OR11A1, PGBD4P6, TDRD15, GAD2, RAB28P3, THAP12P4, GRAMD4P3, GABRA6, OPRM1, GRIN2B, FMO10P, TBC1D8B, RP11-50O21.1, PCSK5, MOBP, TBC1D29P, CCDC169, GS1-54N10.1, RP11-758G22.2,
CDH9, CLEC12B, NOS2P3, STK3, RP11-331G2.6, RP11-241F15.3, USP26, SRD5A1, SLC17A6, POU2AF1, ROCK1P1, LRRK1, GABRG3, CHST9, SLCO1A2, ST8SIA3, BLOC1S6, DCC, SPC25, AGBL2, RAD51AP2, HTN1, CFAP69, NIBAN3, HYDIN,
CYSLTR1, TMEM45A, NANOGP1, C4orf17, MGAT4D, IQCF3, XRCC2, PGA3, AP002962.1, FOXD4L5, ABCA13, GARIN3, RD3, KCNU1, ZIK1P1, REXO1L1P, CTAGE12P, KARS1P2, MRGPRX1, CRIPTO3, KCNH8, SHCBP1L, KSR2, XKR4, NTRK3

Transcription factor: POU3F4 (POU class 3 homeobox 4)
